KLF10 (KLF transcription factor 10) (part 3 of 4)
Homo sapiens, GTRD 20.06

Method: at least one ChIP-seq meta-cluster of the factor in the promoter, -1000 to +100 bp from the transcription start site

Bound genes, continued:
KPTN, KRABD2, KRABD3, KRABD4, KRAS, KRCC1, KREMEN1, KRI1, KRIT1, KRR1, KRT10, KRT10-AS1, KRT17, KRT18, KRT19, KRT8, KRT80, KRTCAP2, KSR1, KTI12, KXD1, KYAT1, KYAT3, L2HGDH, L3MBTL1,
L3MBTL2, LACC1, LACTB, LACTB2, LACTB2-AS1, LAMP1, LAMTOR1, LAMTOR2, LAMTOR3, LAMTOR4, LAMTOR5, LAMTOR5-AS1, LANCL1, LANCL2, LARGE2, LARP1, LARP1B, LARP4, LARP7, LARS1, LARS2, LAS1L, LASP1, LATS1, LATS2,
LBHD1, LBR, LBX2-AS1, LCA5, LCA5L, LCAT, LCDR, LCLAT1, LCMT1, LCMT1-AS1, LCMT2, LCORL, LDAF1, LDAH, LDB1, LDHA, LDHD, LDLR, LDLRAD4, LDLRAP1, LEKR1, LEMD2, LEMD3, LENG1, LENG8,
LENG8-AS1, LENG9, LEO1, LETM1, LETM2, LETMD1, LFNG, LGALS3BP, LGALS8, LGI4, LGMN, LGR5, LHB, LHFPL5, LHPP, LIAS, LIAT1, LIG1, LIG3, LIG4, LIM2, LIME1, LIMK2, LIMS1, LIN28B,
LIN28B-AS1, LIN37, LIN52, LIN54, LIN7B, LIN7C, LINC00216, LINC00240, LINC00330, LINC00339, LINC00355, LINC00467, LINC00472, LINC00523, LINC00528, LINC00612, LINC00652, LINC00662, LINC00667, LINC00680, LINC00853, LINC00863, LINC00869, LINC00886, LINC00941,
LINC00957, LINC01011, LINC01101, LINC01115, LINC01124, LINC01126, LINC01128, LINC01132, LINC01144, LINC01168, LINC01260, LINC01270, LINC01273, LINC01275, LINC01278, LINC01293, LINC01347, LINC01409, LINC01431, LINC01465, LINC01484, LINC01485, LINC01508, LINC01547, LINC01569,
LINC01572, LINC01600, LINC01607, LINC01609, LINC01635, LINC01721, LINC01767, LINC01770, LINC01775, LINC01843, LINC01852, LINC01909, LINC01962, LINC01970, LINC01978, LINC02018, LINC02166, LINC02226, LINC02280, LINC02321, LINC02356, LINC02361, LINC02453, LINC02482, LINC02525,
LINC02569, LINC02593, LINC02610, LINC02614, LINC02643, LINC02709, LINC02722, LINC02846, LINC02848, LINC02901, LINC02980, LINC02983, LINC02987, LINC03009, LINC03011, LINC03014, LINC03064, LINC03065, LINC03100, LINC03143, LINC03146, LINGO1-AS1, LINS1, LIPT1, LIPT2,
LIPT2-AS1, LITAF, LITATS1, LIX1L, LIX1L-AS1, LLGL1, LLGL2, LLPH, LLPH-DT, LMAN1, LMAN1L, LMAN2, LMAN2L, LMBR1, LMBRD1, LMBRD2, LMCD1, LMF2, LMLN, LMNA, LMNB1, LMNB1-DT, LMNB2, LMNTD2, LMO4,
LMO7, LMTK1, LMTK2, LMTK3, LNC-LBCS, LNCATV, LNCOC1, LNCTAM34A, LNP1, LNPEP, LNPK, LNX1, LNX2, LOC100128362, LOC100130612, LOC100288637, LOC100289091, LOC100419318, LOC100505942, LOC100506235, LOC100506405, LOC100507053, LOC100507250, LOC100652758, LOC100996437,
LOC100996660, LOC101926907, LOC101927572, LOC101927687, LOC101927702, LOC101927793, LOC101928053, LOC101929408, LOC101929566, LOC101929609, LOC101930100, LOC102724023, LOC105274304, LOC105369147, LOC105369167, LOC105369728, LOC105370103, LOC105370532, LOC105370777, LOC105371083, LOC105371430, LOC105371773, LOC105372295, LOC105372430, LOC105372480,
LOC105373496, LOC107984643, LOC107984948, LOC107985532, LOC122526780, LOC124900193, LOC124900275, LOC124900339, LOC124900372, LOC124900399, LOC124900430, LOC124901355, LOC124901405, LOC124902280, LOC124902453, LOC124902769, LOC124903031, LOC124903567, LOC124903629, LOC124903667, LOC124904039, LOC124904048, LOC124904072, LOC124904154, LOC124904242,
LOC124904634, LOC124904642, LOC124904695, LOC124904890, LOC124904917, LOC124905013, LOC124906892, LOC124907725, LOC127814295, LOC388282, LOH12CR2, LONP1, LONP2, LONRF1, LONRF3, LOX, LPAR6, LPCAT4, LPIN1, LPIN2, LPIN3, LPXN, LRATD2, LRBA, LRCH4,
LRFN3, LRFN4, LRGUK, LRIF1, LRIG1, LRIG2, LRIG2-DT, LRIG3, LRIG3-DT, LRMDA, LRP10, LRP11, LRP12, LRP1B, LRP2BP, LRP3, LRP4-AS1, LRP6, LRPAP1, LRPPRC, LRR1, LRRC1, LRRC10B, LRRC14, LRRC23,
LRRC27, LRRC28, LRRC3, LRRC3-DT, LRRC37A3, LRRC37A5P, LRRC40, LRRC41, LRRC42, LRRC45, LRRC46, LRRC47, LRRC49, LRRC51, LRRC57, LRRC58, LRRC59, LRRC75B, LRRC8A, LRRC8D, LRRCC1, LRRD1, LRRFIP1, LRRFIP2, LRRIQ3,
LRSAM1, LRWD1, LSG1, LSM1, LSM10, LSM11, LSM14B, LSM2, LSM4, LSM5, LSM6, LSM7, LSM8, LSP1, LSR, LSS, LTA4H, LTAP1, LTB4R2, LTBP1, LTBP3, LTBP4, LTBR, LTN1, LTO1,
LTV1, LUC7L, LUC7L2, LUC7L3, LURAP1L-AS1, LY6K, LYAR, LYPD5, LYPLA2, LYRM1, LYRM2, LYRM4, LYRM7, LYSET, LYSMD1, LYSMD2, LYSMD3, LYST, LZIC, LZTFL1, LZTR1, LZTS2, LZTS3, M6PR, MAB21L3,
MAB21L4, MACC1, MACF1, MACO1, MACROD1, MACROH2A1, MAD1L1, MAD2L1, MAD2L1BP, MAD2L2, MADCAM1, MADD, MAEA, MAF, MAF1, MAFA, MAFG, MAFK, MAGED1, MAGED2, MAGEF1, MAGI1, MAGI2, MAGI2-AS3, MAGOH,
MAGOH-DT, MAGOHB, MAHAC, MAIP1, MAK16, MALAT1, MALSU1, MAML3, MAMSTR, MAN1A1, MAN1A2, MAN1C1, MAN2A1, MAN2B1, MAN2B2, MAN2C1, MANBA, MANBAL, MANEAL, MANF, MAP1LC3B, MAP1S, MAP2K1, MAP2K2, MAP2K3,
MAP2K4, MAP2K5, MAP2K5-DT, MAP2K6, MAP3K10, MAP3K11, MAP3K12, MAP3K13, MAP3K14, MAP3K21, MAP3K3, MAP3K4, MAP3K7, MAP3K8, MAP3K9, MAP3K9-DT, MAP4, MAP4K1, MAP4K3, MAP4K3-DT, MAP7, MAP7-AS1, MAP7D1, MAPDA, MAPK1,
MAPK13, MAPK14, MAPK1IP1L, MAPK3, MAPK6, MAPK6-DT, MAPK7, MAPK8IP3, MAPKAP1, MAPKAPK5, MAPKAPK5-AS1, MAPKBP1, MAPRE2, MARCHF5, MARCHF6, MARCHF6-DT, MARCHF7, MARCHF8, MARF1, MARK2, MARK3, MARK4, MARS1, MARVELD2, MASP1,
MAST4, MASTL, MAT2B, MATCAP1, MATCAP2, MATR3, MAU2, MAVS, MAX, MAZ, MBD1, MBD2, MBD3L1, MBD5, MBD6, MBIP, MBL2, MBLAC2, MBOAT2, MBOAT7, MBTD1, MBTPS1, MBTPS2, MC1R, MCAT,
MCC, MCCC1, MCCC2, MCEE, MCF2L, MCFD2, MCM10, MCM2, MCM3, MCM3AP, MCM3AP-AS1, MCM4, MCM5, MCM7, MCM8, MCM8-AS1, MCM9, MCMBP, MCOLN1, MCRIP1, MCRIP2, MCRS1, MCTS1, MCTS2, MCUB,
MDC1, MDH1, MDH1B, MDH2, MDK, MDM2, MDM4, MDN1, MDP1, MEA1, MEAK7, MECR, MED1, MED10, MED11, MED13, MED14, MED15, MED17, MED18, MED19, MED20, MED22, MED23, MED24,
MED25, MED26, MED27, MED28, MED29, MED30, MED31, MED4, MED6, MED8, MED9, MEF2A, MEF2D, MEGF6, MEGF8, MEIS1, MEMO1, MEMO1P4, MEN1, MEPCE, MESD, MET, METAP1D, METAP2, Metazoa_SRP,
METTL1, METTL13, METTL14, METTL14-DT, METTL15, METTL16, METTL17, METTL18, METTL21A, METTL23, METTL25, METTL25B, METTL26, METTL2A, METTL2B, METTL3, METTL4, METTL5, METTL6, METTL8, METTL9, MEX3A, MEX3B, MEX3C, MFAP1,
MFAP3, MFF, MFF-DT, MFGE8, MFN1, MFN2, MFSD11, MFSD12, MFSD2A, MFSD8, MGAT1, MGAT2, MGME1, MGRN1, MGST2, MGST3, MHENCR, MIA3, MIAT, MIATNB, MIB1, MIB2, MICAL3, MICALL1, MICOS10,
MICOS10-DT, MICOS13, MICU1, MICU2, MID1IP1, MIDEAS, MIDN, MIEF1, MIEF2, MIEN1, MIER1, MIGA1, MIGA2, MIIP, MILIP, MIMS1, MINCR, MINDY1, MINDY2, MINDY2-DT, MINDY3, MINK1, MINPP1, MIOS, MIPEP,
MIPEPP3, MIR1250, MIR1273C, MIR1289-1, MIR1302-3, MIR145, MIR1538, MIR191, MIR1915, MIR1915HG, MIR194-2HG, MIR210, MIR210HG, MIR2113HG, MIR22HG, MIR300, MIR301B, MIR30A, MIR3124, MIR3142HG, MIR3143, MIR3147, MIR3147HG, MIR3178, MIR3180-4,
MIR3180-5, MIR3181, MIR3188, MIR3189, MIR320A, MIR3659HG, MIR3678, MIR375, MIR378D2HG, MIR3912, MIR3913-1, MIR3928, MIR429, MIR4309, MIR4449, MIR4453HG, MIR4458HG, MIR4479, MIR4488, MIR449C, MIR4512, MIR4515, MIR4519, MIR4522, MIR4638,
MIR4664, MIR4665, MIR4673, MIR4674, MIR4727, MIR4733, MIR4734, MIR4754, MIR4757, MIR4795, MIR4799, MIR4999, MIR5087, MIR5091, MIR5188, MIR5191, MIR548AL, MIR548AW, MIR5684, MIR5695, MIR5707, MIR6089, MIR615, MIR638, MIR659,
MIR6737, MIR6781, MIR6790, MIR6821, MIR6853, MIR6892, MIR7-3, MIR7-3HG, MIR762HG, MIR7973-1, MIR9-1HG, MIR933, MIR99AHG, MIRLET7I, MIRLET7IHG, MIS12, MIS18A, MIS18BP1, MISFA, MISP3, MITD1, MITF, MIX23, MKI67, MKKS,
MKLN1, MKLN1-AS, MKNK1, MKNK2, MKRN1, MKRN2, MKRN2OS, MKRN3, MKS1, MLEC, MLF2, MLH1, MLLT1, MLLT10, MLLT6, MLST8, MLX, MLXIP, MLXIPL, MLYCD, MMAB, MMACHC, MMADHC, MMP11, MMP15,
MMS19, MMS22L, MMUT, MNAT1, MNMIP1, MNT, MOAP1, MOB1A, MOB1B, MOB3A, MOB4, MOCOS, MOCS1, MOCS3, MOGAT2, MOGAT3, MOGS, MON1A, MON1B, MON2, MORC2, MORC3, MORF4L1, MORN1, MORN2,
MORN4, MOSMO, MOSPD1, MOSPD2, MOSPD3, MOV10, MPC1, MPC2, MPDU1-AS1, MPG, MPHOSPH10, MPHOSPH8, MPHOSPH9, MPI, MPLKIP, MPND, MPP3, MPPE1, MPRIP, MPST, MPV17, MPV17L2, MPZL3, MRE11, MRFAP1,
MRFAP1L1, MRFAP1L2, MRM1, MRM2, MRM3, MRNIP, MRNIP-DT, MROCKI, MROH1, MROH8, MRPL1, MRPL10, MRPL11, MRPL12, MRPL13, MRPL14, MRPL15, MRPL16, MRPL17, MRPL18, MRPL19, MRPL2, MRPL20, MRPL20-AS1, MRPL21,
MRPL22, MRPL24, MRPL27, MRPL28, MRPL3, MRPL30, MRPL32, MRPL33, MRPL34, MRPL35, MRPL36, MRPL37, MRPL38, MRPL39, MRPL4, MRPL40, MRPL41, MRPL42, MRPL43, MRPL44, MRPL45, MRPL46, MRPL47, MRPL48, MRPL49,
MRPL50, MRPL51, MRPL52, MRPL53, MRPL54, MRPL55, MRPL57, MRPL58, MRPL9, MRPS10, MRPS11, MRPS12, MRPS14, MRPS15, MRPS16, MRPS17, MRPS18A, MRPS18B, MRPS18C, MRPS2, MRPS21, MRPS22, MRPS23, MRPS24, MRPS25,
MRPS26, MRPS27, MRPS28, MRPS30, MRPS30-DT, MRPS31, MRPS31P5, MRPS33, MRPS34, MRPS35, MRPS5, MRPS6, MRPS7, MRRF, MRS2, MRTFA, MRTFB, MRTO4, MSANTD2, MSANTD2-AS1, MSANTD3, MSANTD4, MSH3, MSH5, MSH5-SAPCD1,
MSH6, MSI2, MSL1, MSL2, MSL3, MSMO1, MSMP, MSRA, MSRB1, MSRB2, MST1, MSTO1, MT1F, MT1X, MT2A, MTA2, MTA3, MTARC1, MTBP, MTCH1, MTCH2, MTCL1, MTDH, MTERF1, MTERF2,
MTERF3, MTERF4, MTF1, MTF2, MTFR1L, MTFR2, MTG1, MTG2, MTHFD1, MTHFD1L, MTHFD2L, MTHFR, MTHFSD, MTIF2, MTIF3, MTLN, MTM1, MTMR10, MTMR12, MTMR14, MTMR2, MTMR4, MTMR9, MTNAP1, MTOR,
MTPAP, MTPN, MTR, MTRES1, MTREX, MTRF1, MTRF1L, MTRFR, MTRR, MTSS2, MTTP, MTUS1, MTUS1-DT, MTX1, MTX2, MTX3, MUL1, MUS81, MUTYH, MVB12A, MVD, MVK, MVP, MX1, MXD1,
MXD3, MXI1, MXRA7, MYADM, MYB, MYBBP1A, MYBL1, MYC, MYCBP, MYCBP2, MYCBP2-AS1, MYDGF, MYG1, MYH10, MYH9, MYH9-DT, MYL11, MYL12-AS1, MYL12A, MYL12B, MYL5, MYL6, MYL6B, MYL6B-AS1, MYLIP,
MYNN, MYO15B, MYO18A, MYO19, MYO1B, MYO1B-AS1, MYO1C, MYO1E, MYO1F, MYO7A, MYO9A, MYO9B, MYOF, MYORG, MYRIP, MZF1, MZT1, MZT2A, MZT2B, N4BP1, N4BP2L1, N4BP2L2, N4BP3, NAA15, NAA16,
NAA20, NAA30, NAA35, NAA38, NAA40, NAA50, NAA60, NAA80, NAAA, NAALADL1, NAB2, NABP1, NABP2, NACA, NACA4P, NACAD, NACC1, NADK, NADK2, NADSYN1, NAF1, NAGA, NAGK, NAGLU, NAGPA,
NAIF1, NALT1, NAMPT, NAMPT-AS1, NANOS1, NANP, NAP1L1, NAP1L4, NAPA, NAPB, NAPEPLD, NAPG, NARS1, NAT1, NAT10, NAT14, NAT9, NAXD, NAXE, NBAS, NBEAL1, NBEAL2, NBN, NBPF1, NBPF11,
NBPF12, NBPF19, NBPF25P, NBPF3, NBR1, NBR2, NCAM1, NCAM1-AS2, NCAPD2, NCAPG, NCAPG2, NCAPH2, NCBP1, NCBP2, NCBP2AS2, NCBP3, NCDN, NCEH1, NCK1, NCK1-DT, NCKAP5L, NCLN, NCOA2, NCOA3, NCOA4,
NCOA5, NCOA6, NCOA7, NCOR2, NCR3LG1, NCSTN, NDC1, NDC80, NDE1, NDEL1, NDFIP2, NDFIP2-AS1, NDOR1, NDRG1, NDRG2, NDRG3, NDRG4, NDST2, NDUFA10, NDUFA11, NDUFA12, NDUFA13, NDUFA2, NDUFA3, NDUFA5,
NDUFA7, NDUFA9, NDUFAB1, NDUFAF1, NDUFAF2, NDUFAF3, NDUFAF4, NDUFAF5, NDUFAF6, NDUFAF7, NDUFAF8, NDUFB1, NDUFB10, NDUFB11, NDUFB2, NDUFB3, NDUFB4, NDUFB5, NDUFB6, NDUFB7, NDUFB9, NDUFC1, NDUFC2, NDUFC2-KCTD14, NDUFS1,
NDUFS2, NDUFS3, NDUFS4, NDUFS5, NDUFS6, NDUFS7, NDUFS8, NDUFV1, NDUFV1-DT, NDUFV2, NDUFV2-AS1, NDUFV3, NEAT1, NECAP1, NECAP2, NECTIN3, NEDD1, NEDD4L, NEDD8, NEDD8-MDP1, NEDD9, NEIL1, NEIL2, NEIL3, NEK1,
NEK10, NEK11, NEK2, NEK2-DT, NEK4, NEK7, NEK9, NELFA, NELFB, NELFCD, NELFE, NEMF, NEMP1, NENF, NEPRO-AS1, NEU1, NEU3, NEURL2, NEURL4, NF1, NF2, NFAT5, NFATC2IP, NFATC3, NFE2L1,
NFE2L1-DT, NFE2L2, NFE2L3, NFIA, NFIB, NFIX, NFKB2, NFKBIA, NFKBIB, NFKBID, NFKBIL1, NFKBIZ, NFS1, NFU1, NFX1, NFXL1, NFYA, NFYB, NFYC, NGDN, NGEF, NGLY1, NGRN, NHEJ1, NHERF1,
NHERF2, NHLRC1, NHLRC2, NHLRC3, NHP2, NHSL1, NIBAN2, NIBAN3, NICN1, NID1, NIF3L1, NIFK, NIFK-AS1, NIN, NINJ1, NINL, NIP7, NIPA2, NIPBL, NIPSNAP1, NIPSNAP2, NIPSNAP3A, NISCH, NIT1, NKAIN2,
NKAIN4, NKAP, NKAPD1, NKAPP1, NKD1, NKILA, NKIRAS1, NKIRAS2, NKTR, NLE1, NLGN2, NLK, NLRP14, NLRX1, NMD3, NME1, NME1-NME2, NME6, NME7, NMNAT1, NMRAL1, NMT1, NMT2, NNT, NOA1,
NOAZFP, NOB1, NOC2L, NOC3L, NOC4L, NOCT, NOD1, NOL10, NOL11, NOL12, NOL3, NOL4L, NOL6, NOL7, NOL8, NOL9, NOLC1, NOM1, NOMO1, NOP10, NOP14, NOP16, NOP2, NOP53, NOP56,
NOP58, NOP9, NORAD, NOS3, NOSIP, NOTCH1, NOXA1, NOXO1, NPAT, NPC1, NPC1L1, NPC2, NPDC1, NPEPPSP1, NPHP1, NPHP3, NPHP3-ACAD11, NPHP3-AS1, NPHP4, NPIPB2, NPL, NPLOC4, NPM1, NPM3, NPRL2,
NPRL3, NPTX2, NPW, NQO2, NQO2-AS1, NR0B2, NR1D1, NR1D2, NR1H2, NR1H3, NR2C1, NR2C2, NR2F1, NR2F2, NR2F6, NR3C1, NR3C2, NR4A1, NR4A3, NR6A1, NRAS, NRAV, NRBF2, NRBP1, NRCAM,
NRDC, NRDE2, NRF1, NRL, NRM, NRN1, NRN1L, NRSN2, NRSN2-AS1, NSA2, NSD1, NSD3, NSDHL, NSFL1C, NSL1, NSMCE2, NSMCE3, NSMF, NSRP1, NSUN2, NSUN3, NSUN4, NSUN5, NSUN6, NT5C,
NT5C2, NT5C3A, NT5DC1, NT5DC2, NT5DC3, NTAN1, NTAQ1, NTHL1, NTN4, NTPCR, NUAK1, NUB1, NUBP1, NUBP2, NUBPL, NUCB1, NUCB1-AS1, NUCB2, NUCKS1, NUDC, NUDCD1, NUDCD3, NUDT1, NUDT12, NUDT13,
NUDT16, NUDT16-DT, NUDT16L1, NUDT19, NUDT2, NUDT21, NUDT22, NUDT3, NUDT4, NUDT5, NUDT6, NUDT7, NUDT8, NUDT9, NUF2, NUFIP1, NUFIP2, NUMA1, NUMBL, NUP107, NUP133, NUP153, NUP155, NUP160, NUP188,
NUP205, NUP214, NUP35, NUP37, NUP42, NUP43, NUP54, NUP58, NUP62, NUP85, NUP88, NUP93, NUP93-DT, NUP98, NUS1, NUSAP1, NUTF2, NUTM1, NUTM2A-AS1, NUTM2B-AS1, NVL, NXF1, NXN, NXPH4, NXT1,
NXT2, NYAP1, OARD1, OAS1, OAS3, OAT, OAZ1, OAZ2, OAZ3, OBI1, OBSL1, OCA2, OCIAD1, OCLN, ODAD1, ODAD3, ODAD4, ODC1, ODR4, OFD1, OGA, OGDH, OGFOD1, OGFOD2, OGFOD3,
OGFR, OGFR-AS1, OGG1, OGT, OIP5, OIP5-AS1, OLA1, OLFM2, OLFML3, OLIG1, OLIG2, OMA1, OPA1, OPA3, OPHN1, OPN3, ORAI1, ORC1, ORC2, ORC3, ORC4, ORC5, ORC6, ORM2, ORMDL1,
ORMDL2, ORMDL3, OS9, OSBP, OSBPL10, OSBPL11, OSBPL1A, OSBPL3, OSBPL6, OSBPL7, OSBPL8, OSBPL9, OSCAR, OSCP1, OSER1, OSER1-DT, OSGEP, OSGEPL1, OSGEPL1-AS1, OSGIN1, OSMR, OST4, OTUB1, OTUB2, OTUD1,
OTUD3, OTUD4, OTUD5, OTUD6B, OTUD6B-AS1, OTUD7B, OTULIN, OTULIN-DT, OTX1, OVCA2, OXA1L, OXA1L-DT, OXCT1, OXLD1, OXNAD1, OXSM, OXSR1, P2RX6, P2RY6, P3H1, P3H4, P4HA1, P4HB, PA2G4, PAAF1,
PABIR1, PABIR2, PABIR3, PABPC1, PABPC1L, PABPC4, PABPN1, PACC1, PACRG, PACSIN2, PAF1, PAFAH1B2, PAFAH1B3, PAFAH2, PAGR1, PAH, PAICS, PAIP2, PAK1IP1, PAK2, PAK4, PALB2, PALLD, PALS1, PAM16,
PAN2, PAN3, PANK1, PANK1-AS1, PANK2, PANK3, PANK4, PANO1, PANX1, PAPOLA, PAPOLG, PAPSS1, PAQR4, PAQR8, PARAIL, PARD6A, PARG, PARGP1, PARK7, PARL, PARN, PARP1, PARP12, PARP2, PARP3,
PARP4, PARP6, PARP8, PARP9, PARPBP, PARS2, PASK, PATJ, PATZ1, PAWR, PAXBP1, PAXBP1-AS1, PBK, PBRM1, PBX2, PBX3, PC, PCBD2, PCBP1, PCBP1-AS1, PCBP2, PCBP3, PCBP4, PCCA, PCCB,
PCDH9, PCED1A, PCF11, PCGF1, PCGF2, PCGF3-AS1, PCGF5, PCGF6, PCID2, PCIF1, PCK1, PCK2, PCLAF, PCLO, PCM1, PCMT1, PCMTD1, PCNA, PCNP, PCNT, PCNX3, PCNX4, PCNX4-DT, PCOTH, PCSK4,
PCSK5, PCTP, PCYOX1L, PCYT1A, PCYT2, PDAP1, PDCD10, PDCD11, PDCD2, PDCD6, PDCD6IP, PDCD7, PDCL, PDCL3, PDE4A, PDE4C, PDE4DIP, PDE4DIPP6, PDE6D, PDE8A, PDF, PDGFA, PDGFA-DT, PDGFB, PDGFRB,
PDHA1, PDHB, PDHX, PDIA3, PDIA4, PDIA5, PDIA6, PDIK1L, PDK1, PDK2, PDK4, PDLIM5, PDLIM7, PDP1, PDP2, PDPR, PDPR2P, PDS5A, PDS5B, PDSS1, PDSS2, PDXK, PDXP, PDXP-DT, PDZD11,
PDZD2, PDZD8, PEAK1, PEBP1, PEF1, PELATON, PELI1, PELI2, PELO, PELO-AS1, PELP1, PELP1-DT, PEMT, PEPD, PER1, PER2, PER3, PES1, PET100, PET117, PEX1, PEX10, PEX11A, PEX11B, PEX12,
PEX13, PEX14, PEX16, PEX19, PEX2, PEX26, PEX3, PEX5, PEX6, PEX7, PFAS, PFDN2, PFDN4, PFDN5, PFDN6, PFKFB2, PFKFB3, PFKFB3-AS1, PFKFB4, PFKM, PFKP, PFN1, PFN2, PGAM1, PGAM5,
PGAP1, PGAP2, PGAP3, PGAP4, PGBD1, PGBD2, PGBD4, PGC, PGD, PGF, PGGT1B, PGK1, PGLS-DT, PGM1, PGM2, PGM2L1, PGM3, PGM5P2, PGPEP1, PGRMC2, PGS1, PHACTR2, PHACTR4, PHAF1, PHAX,
PHB1, PHB2, PHC2, PHETA1, PHF1, PHF10, PHF12, PHF13, PHF14, PHF19, PHF20, PHF20L1, PHF21A, PHF23, PHF3, PHF5A, PHF6, PHF7, PHF8, PHIP, PHKA2, PHKB, PHKG2, PHLDA1, PHLDA3,
PHLDB1, PHLDB3, PHLPP1, PHOSPHO2, PHPT1, PHRF1, PHTF2, PHYKPL, PI4KA, PIAS1, PIAS3, PIAS4, PIBF1, PICALM, PICK1, PIDD1, PIERCE1, PIERCE2, PIF1, PIGA, PIGB, PIGBOS1, PIGC, PIGF, PIGG,
PIGL, PIGM, PIGN, PIGO, PIGQ, PIGS, PIGT, PIGU, PIGV, PIGW, PIH1D1, PIH1D2, PIK3C2A, PIK3C3, PIK3CA, PIK3CA-DT, PIK3CD, PIK3CD-AS2, PIK3R1, PIK3R2, PIK3R4, PIKFYVE, PIM1, PIM3, PIMREG,
PIN1, PIN1-DT, PINX1, PIP4K2B, PIP4K2C, PIP4P1, PIP4P2, PIP5K1A, PIPOX, PISD, PITHD1, PITPNA, PITPNA-AS1, PITPNB, PITPNM1, PITRM1, PJA1, PJA2, PJVK, PKD1, PKD1L2, PKD1P6, PKIB, PKIG, PKLR,
PKM, PKMYT1, PKN1, PKN2, PKNOX1, PKP2, PKP4, PLA2G12A, PLA2G15, PLA2G4C, PLA2G6, PLAA, PLAAT5, PLAG1, PLAGL2, PLBD2, PLCD3, PLCG1, PLCG1-AS1, PLCH1, PLCXD1, PLD1, PLD2, PLD3, PLD6,
PLEC, PLEKHA1, PLEKHA3, PLEKHA4, PLEKHA8, PLEKHB1, PLEKHF1, PLEKHF2, PLEKHG2, PLEKHG4B, PLEKHH1, PLEKHH3, PLEKHJ1, PLEKHM1P1, PLEKHM3, PLEKHO2, PLGRKT, PLIN2, PLIN5, PLK3, PLK4, PLOD3, PLPBP, PLPP5, PLPP6,
PLPP7, PLRG1, PLS1, PLSCR1, PLSCR4, PLXDC1, PLXNB1, PMEL, PMEPA1, PMF1, PMF1-BGLAP, PML, PMM1, PMP22, PMPCA, PMPCB, PMS1, PMS2, PMS2CL, PMS2P3, PMS2P4, PNISR, PNKD, PNKP, PNN,
PNO1, PNPLA2, PNPLA3, PNPLA4, PNPLA6, PNPLA7, PNPLA8, PNPO, PNPT1, PNRC1, PNRC1-DT, PNRC2, POC1A, POC5, PODXL2, POFUT1, POFUT2, POFUT3, POFUT4, POGK, POGLUT2, POGZ, POLA1, POLA2, POLB,
POLD1, POLD2, POLD3, POLD4, POLDIP2, POLDIP3, POLE, POLE3, POLE4, POLG, POLG-DT, POLG2, POLH, POLI, POLK, POLL, POLM, POLN, POLQ, POLR1A, POLR1B, POLR1C, POLR1E, POLR1F, POLR1G,
POLR1H, POLR1HASP, POLR2B, POLR2C, POLR2D, POLR2E, POLR2G, POLR2H, POLR2I, POLR2J, POLR2J3-UPK3BL2, POLR2J4, POLR2K, POLR2L, POLR2M, POLR3A, POLR3B, POLR3C, POLR3D, POLR3E, POLR3F, POLR3G, POLR3H, POLR3K, POLRMT,
POM121, POM121C, POM121L2, POMGNT2, POMP, POMT1, POMT2, POP1, POP4, POP5, POP7, POR, POT1, POU2AF1, POU2F1, POU3F1, POU6F1, PPA1, PPA2, PPAN, PPAN-P2RY11, PPARA, PPARD, PPARGC1A, PPARGC1B,
PPAT, PPCDC, PPFIA1, PPFIA3, PPFIBP2, PPHLN1, PPIA, PPIB, PPID, PPIF, PPIG, PPIH, PPIL2, PPIL3, PPIL4, PPIL6, PPIP5K2, PPM1A, PPM1B, PPM1D, PPM1G, PPM1H, PPM1J, PPM1K, PPM1K-DT,
PPM1L, PPME1, PPOX, PPP1CB, PPP1CC, PPP1R10, PPP1R11, PPP1R12A, PPP1R12B, PPP1R12C, PPP1R13B, PPP1R13L, PPP1R14B, PPP1R14B-AS1, PPP1R15B, PPP1R16A, PPP1R18, PPP1R2, PPP1R21, PPP1R35, PPP1R37, PPP1R3C, PPP1R3D, PPP1R3E, PPP1R7,
PPP1R8, PPP1R9B, PPP2CA, PPP2CB, PPP2R1A, PPP2R2A, PPP2R2D, PPP2R3B, PPP2R3C, PPP2R5B, PPP2R5C, PPP2R5E, PPP3CA, PPP3CA-DT, PPP3CB, PPP3CB-AS1, PPP3R1, PPP4C, PPP4R2, PPP4R3A, PPP4R3B, PPP4R3B-DT, PPP5C, PPP5D1P, PPP6C,
PPP6R1, PPP6R3, PPRC1, PPT1, PPT2, PPT2-EGFL8, PPTC7, PPWD1, PRADC1, PRAF2, PRANCR, PRAP1, PRC1, PRCC, PRCP, PRDM10, PRDM11, PRDM4, PRDX1, PRDX2, PRDX4, PRDX5, PRDX6, PRECSIT, PRELID1,
PRELID2, PRELID3A, PRELID3B, PREPL, PRH1, PRH1-PRR4, PRICKLE2-AS3, PRIM1, PRIM2, PRIMPOL, PRKAA1, PRKAB1, PRKAB1-AS1, PRKAB2, PRKACA, PRKAG1, PRKAG2, PRKAR1A, PRKCE, PRKCG, PRKCI, PRKCSH, PRKCZ, PRKCZ-DT, PRKD2,
PRKD3, PRKD3-DT, PRKDC, PRKG1-AS1, PRKN, PRKRA, PRKRIP1, PRMT1, PRMT2, PRMT2IP, PRMT3, PRMT5, PRMT5-DT, PRMT6, PRMT7, PRMT9, PRNP, PROC, PROCA1, PRORP, PRORSD1P, PROSER1, PROSER2-AS1, PROSER3, PRP4K,
PRPF18, PRPF19, PRPF3, PRPF31, PRPF38A, PRPF38B, PRPF4, PRPF40A, PRPF40B, PRPF6, PRPF8, PRPSAP1, PRPSAP2, PRR11, PRR14, PRR14L, PRR3, PRR4, PRR5, PRR7, PRRC1, PRRC2A, PRRC2C, PRRG2, PRRT1,
PRRT2, PRSS23, PRSS27, PRTG, PRUNE1, PRUNE2, PRXL2A, PRXL2B, PSCA, PSD2-AS1, PSENEN, PSIP1, PSKH1, PSMA1, PSMA2, PSMA3, PSMA3-AS1, PSMA4, PSMA5, PSMA6, PSMA7, PSMB1, PSMB10, PSMB3, PSMB4,
PSMB5, PSMB6, PSMB7, PSMB9, PSMC1, PSMC2, PSMC3, PSMC3IP, PSMC4, PSMC5, PSMC6, PSMD1, PSMD10, PSMD11, PSMD12, PSMD13, PSMD14, PSMD14-DT, PSMD2, PSMD3, PSMD4, PSMD5, PSMD6, PSMD7, PSMD7-DT,
PSMD8, PSMD9, PSME1, PSME2, PSME2P3, PSME3, PSME3IP1, PSME4, PSMF1, PSMG1, PSMG2, PSMG3, PSMG3-AS1, PSMG4, PSPH, PSRC1, PSTK, PTAR1, PTBP1, PTBP2, PTCD1, PTCD2, PTCD3, PTCH1, PTCH2,
PTDSS1, PTDSS2, PTEN, PTER, PTGES2, PTGES2-DT, PTGES3, PTGES3L, PTGES3L-AARSD1, PTGR2, PTK2B, PTK6, PTK7, PTMA, PTMS, PTOV1, PTOV1-AS1, PTP4A2, PTPA, PTPDC1, PTPN1, PTPN11, PTPN12, PTPN14, PTPN18,
PTPN2, PTPN21, PTPN23, PTPN23-DT, PTPN4, PTPN6, PTPN9, PTPRA, PTPRH, PTPRM, PTRH1, PTRH2, PTRHD1, PTTG1IP, PUF60, PUM1, PUM2, PUM3, PURA, PURB, PURG, PUS1, PUS10, PUS3, PUS7L,
PWP1, PWWP2A, PWWP3A, PXMP2, PXN-AS1, PXT1, PYCR1, PYCR2, PYCR3, PYGO2, PYM1, PYROXD1, PYURF, QARS1, QKI, QNG1, QPCTL, QPRT, QRFPR, QRICH1, QRSL1, QSOX1, QTGAL, QTRT1, QTRT2,
R3HCC1L, R3HDM1, R3HDM2, R3HDM2-DT, RAB10, RAB11A, RAB11B, RAB11B-AS1, RAB11FIP1, RAB11FIP2, RAB11FIP3, RAB14, RAB17, RAB17-DT, RAB18, RAB19, RAB1A, RAB1B, RAB22A, RAB23, RAB24, RAB25, RAB26, RAB27A, RAB28,
RAB29, RAB2B, RAB30, RAB30-DT, RAB33B, RAB33B-AS1, RAB37, RAB3A, RAB3C, RAB3D, RAB3GAP1, RAB3IL1, RAB3IP, RAB3IP-DT, RAB40B, RAB40C, RAB42, RAB4B, RAB5A, RAB5B, RAB5C, RAB5IF, RAB6A, RAB7A, RAB8A,
RAB8B, RABAC1, RABEPK, RABGAP1, RABGAP1L, RABGAP1L-DT, RABGEF1, RABGGTA, RABGGTB, RABL2B, RABL3, RAC1, RAC3, RACGAP1, RACK1, RAD1, RAD17, RAD18, RAD21, RAD21L1, RAD23A, RAD23B, RAD50, RAD51, RAD51-AS1,
RAD51AP1, RAD51AP2, RAD51B, RAD51C, RAD52, RAD54L, RAD9A, RAD9B, RAE1, RAET1G, RAF1, RAG1, RAI14, RALA, RALBP1, RALGAPA1, RALGAPA2, RALGAPB, RALGDS, RALY, RAMACL, RANBP1, RANBP10, RANBP2, RANBP3,
RANBP3-DT, RANBP6, RANBP9, RANGAP1, RANGRF, RAP1GAP, RAP1GAP2, RAP1GDS1, RAP2A, RAP2B, RAP2C, RAP2C-AS1, RAPGEF3, RARA, RARG, RARS1, RARS2, RASA1, RASA3, RASIP1, RASSF1, RASSF1-AS1, RASSF3, RASSF3-AS1, RASSF4,
RASSF7, RAVER1, RB1, RB1-DT, RB1CC1, RBAK, RBAK-RBAKDN, RBBP4, RBBP5, RBBP6, RBBP7, RBBP9, RBCK1, RBFA, RBFOX2, RBKS, RBL1, RBL2, RBM10, RBM12, RBM12B, RBM12B-DT, RBM14, RBM14-RBM4, RBM15,
RBM15-AS1, RBM15B, RBM17, RBM18, RBM19, RBM22, RBM23, RBM25, RBM26, RBM26-AS1, RBM27, RBM27-POU4F3, RBM28, RBM3, RBM33, RBM33-DT, RBM34, RBM38, RBM39, RBM41, RBM42, RBM45, RBM48, RBM4B, RBM5,
RBM6, RBM7, RBM8A, RBMS1, RBMX, RBMX2, RBMXL1, RBP4, RBPJ, RBPMS, RBSN, RBX1, RC3H1, RC3H1-DT, RC3H2, RCAN1, RCC1, RCC1L, RCC2, RCCD1, RCE1, RCHY1, RCL1, RCN2, RCOR1,
RCOR3, RDH10, RDH10-AS1, RDH11, RDH14, RDM1, RDM1P5, RDX, RECQL, RECQL4, RECQL5, REEP6, REL, REL-DT, RELB, RELCH, RELL1, RELL2, RELT, REPIN1, REPS1, RER1, RERE, RERG, RESF1,
REST, RETREG2, RETREG3, RETSAT, REV3L, REX1BD, REXO2, REXO4, REXO5, RFC1, RFC2, RFC3, RFC4, RFC5, RFESD, RFNG, RFT1, RFTN1, RFWD3, RFX1, RFX2, RFX3, RFX5, RFX5-AS1, RFXANK,
RFXAP, RGCC, RGL2, RGMA, RGMB, RGMB-AS1, RGN, RGP1, RGS12, RGS3, RGS5, RGS9BP, RHBDD3, RHBDF1, RHBDL1, RHCE, RHEB, RHOA, RHOB, RHOBTB1, RHOC, RHOD, RHOT1, RHOT2, RHPN1,
RHPN1-AS1, RIBC1, RIC1, RIC8A, RIC8B, RICTOR, RIDA, RIF1, RIMKLB, RIMOC1, RIMS3, RING1, RINT1, RIOK1, RIOK2, RIOK3, RIOX1, RIOX2, RIPK1, RIPK2, RIPK4, RIT1, RITA1, RLF, RLIG1,
RLIM, RMC1, RMDN1, RMDN2, RMDN3, RMI1, RMI2, RMND1, RMP24, RMP64, RMRP, RN7SK, RN7SKP114, RN7SKP175, RN7SL1, RN7SL2, RN7SL346P, RN7SL484P, RN7SL521P, RN7SL525P, RN7SL621P, RN7SL774P, RN7SL832P, RNA5SP137, RNA5SP146,
RNA5SP21, RNA5SP283, RNASEH1, RNASEH1-DT, RNASEH2A, RNASEH2C, RNASEK, RNASEK-C17orf49, RNASET2, RND1, RNF10, RNF113A, RNF114, RNF115, RNF121, RNF123, RNF126, RNF13, RNF138, RNF139, RNF139-DT, RNF14, RNF141, RNF145, RNF166,
RNF167, RNF168, RNF181, RNF185, RNF19A, RNF19B, RNF20, RNF207, RNF212, RNF213-AS1, RNF220, RNF225, RNF24, RNF25, RNF31, RNF34, RNF38, RNF4, RNF40, RNF43, RNF44, RNF5, RNF6, RNF7, RNFT2,
RNGTT, RNH1, RNMT, RNPEPL1, RNPS1, RNU11, RNU12, RNU2-17P, RNU2-63P, RNU4-1, RNU4-2, RNU4-86P, RNU4ATAC, RNU5A-1, RNU5B-1, RNU5D-1, RNU5E-4P, RNU5E-6P, RNU6-1039P, RNU6-1276P, RNU6-2, RNU6-323P, RNU6-563P, RNU6-7, RNU6-841P,
RNU6-92P, RNU6-993P, RNU6ATAC, RNU7-1, RNU7-27P, RNVU1-14, RNVU1-15, RNVU1-19, RNVU1-2, RNVU1-21, RNVU1-27, RNVU1-28, RNVU1-2A, RNVU1-3, RNVU1-31, RNVU1-34, RNVU1-4, RNVU1-6, RNY4P10, RO60, ROCK2, ROGDI, ROMO1, RORA, RORA-AS1,
RORC, RP9, RPA1, RPA2, RPA3, RPAIN, RPAP1, RPAP3, RPE, RPF1, RPF2, RPGR, RPGRIP1L, RPH3AL, RPIA, RPL10, RPL10A, RPL10P15, RPL11, RPL12, RPL13, RPL13A, RPL13P5, RPL14, RPL15,
RPL17, RPL17-C18orf32, RPL18, RPL18A, RPL19, RPL21, RPL22, RPL22L1, RPL23, RPL23A, RPL23AP79, RPL23AP82, RPL24, RPL26, RPL26L1, RPL26L1-AS1, RPL27, RPL27A, RPL28, RPL29, RPL3, RPL30, RPL31, RPL32, RPL32P3,
RPL34, RPL34-DT, RPL35, RPL35A, RPL35AP17, RPL36, RPL36A, RPL36A-HNRNPH2, RPL36AL, RPL37, RPL37A, RPL37A-DT, RPL38, RPL39, RPL4, RPL41, RPL5, RPL6, RPL7, RPL7A, RPL7L1, RPL8, RPL9, RPL9P14, RPLP0,
RPLP2, RPN1, RPN2, RPP14, RPP21, RPP30, RPP38, RPP40, RPPH1, RPRD1A, RPRD1B, RPRD2, RPS10, RPS10-NUDT3, RPS11, RPS12, RPS13, RPS14, RPS15, RPS15A, RPS16, RPS17, RPS18, RPS19, RPS19BP1
